Organism: Mus musculus
Source: Gene Ontology annotations
Aspect: biological process
Evidence codes: IDA direct assay; IEA electronic annotation; IMP mutant phenotype; ISO sequence orthology; ISS sequence or structural similarity

Genes annotated directly (7):
- AI182371 (expressed sequence AI182371): involved in, ISO
- C2 (complement C2): acts upstream of or within, ISO | involved in, ISS; IEA; ISO
- C3 (complement component 3): acts upstream of or within, ISO | involved in, ISS; IEA; ISO
- C4a (complement C4A): involved in, ISS
- C4b (complement C4B): involved in, ISS
- C6 (complement component 6): involved in, ISS; ISO
- Gzmk (granzyme K): involved in, IDA PMID:39814882; IMP PMID:39914456; IEA; ISO

Genes annotated directly: involved in, ISS; IEA; ISO (6):
- C8b (complement component 8, beta polypeptide)
- Hc (hemolytic complement)
- C8g (complement component 8, gamma polypeptide)
- C9 (complement component 9)
- C8a (complement component 8, alpha polypeptide)
- C7 (complement component 7)

GO term: complement activation, GZMK pathway
Any process involved in the activation of any of the steps of the granzyme K pathway of the complement cascade which allows for the direct killing of microbes and the regulation of other immune processes.
Identifier: GO:0160257
Synonyms: complement activation, granzyme K pathway
Parent terms: is a complement activation; is a innate immune response
